15342375-Table1
Homo sapiens, Harmonizome dataset GeneSigDB Published Gene Signatures

Study: PMID:15342375
Link: http://genesigdb.org/genesigdb/signaturedetail.jsp?signatureId=15342375-Table1
Set type: PubMedID
Association: gene-PubMedID associations by PubMedID of publication reporting gene signature
Measurement: association by data aggregation

Genes (19):
ABCC4 AGTR1 AMACR BAMBI BEND4 DSC2 ENTPD5 FAM3B HSD17B6 MIPEP OR51E2 PLEKHB1 PRC1 PSAT1 SAMD5 SIM2 SMS TFF3 ZC3H15
